CLEC4E (Homo sapiens): relations recorded in MSigDB transcription factor motif sets

CLEC4E has its expression controlled by GATA1; PDX1.